Regulator: IRF5 (interferon regulatory factor 5)
Organism: Homo sapiens
Source: RegNetwork

Targets (17):
CCL3 CCL5 CXCL8 IFNA1 IKBKE IL12A IL12B IL1B IL6 IRF3 IRF5 MYD88 PDLIM7 TBK1 TNF TRAF6 XPO1
